Organism: Aspergillus nidulans FGSC A4
Source: Gene Ontology annotations
Aspect: biological process
Evidence codes: IEA electronic annotation

Genes annotated directly: involved in, IEA (6):
sudA, ANIA_02963, ANIA_05899, ANIA_05617, smc4, ytm1

Further genes annotated to more specific terms (114):
alpA, AN1361, ANIA_00143, ANIA_00153, ANIA_00162, ANIA_00253, ANIA_00326, ANIA_00437, ANIA_00556, ANIA_00696, ANIA_00808, ANIA_00957, ANIA_00960, ANIA_01190, ANIA_01223, ANIA_01237, ANIA_01238, ANIA_01660, ANIA_01708, ANIA_01906, ANIA_02088, ANIA_02128, ANIA_02141, ANIA_02143, ANIA_02160,
ANIA_02438, ANIA_02686, ANIA_02886, ANIA_02969, ANIA_03446, ANIA_03451, ANIA_03619, ANIA_03710, ANIA_03753, ANIA_03946, ANIA_04085, ANIA_04265, ANIA_04272, ANIA_04293, ANIA_04360, ANIA_04555, ANIA_04612, ANIA_04797, ANIA_04804, ANIA_04835, ANIA_04867, ANIA_04961, ANIA_04996, ANIA_05115, ANIA_05406,
ANIA_05516, ANIA_05536, ANIA_05627, ANIA_05815, ANIA_05873, ANIA_05881, ANIA_05911, ANIA_06069, ANIA_06300, ANIA_06553, ANIA_06554, ANIA_06600, ANIA_06616, ANIA_06738, ANIA_06828, ANIA_06905, ANIA_07048, ANIA_07296, ANIA_07423, ANIA_07440, ANIA_07465, ANIA_07499, ANIA_07578, ANIA_08056, ANIA_08205,
ANIA_08719, ANIA_08724, ANIA_09092, ANIA_09435, ANIA_09467, ANIA_10137, ANIA_10253, ANIA_10336, ANIA_10643, ANIA_10712, ANIA_10771, ANIA_11113, ANIA_11344, atrA, benA, bimC, bimG, cdcA, chl1, hhoA, hhtA, kipB, klpA, ku70, ku80,
mipA, ndc80, nuf2, pif1, plkA, rad14, radC, skpA, sonA, spc24, stu1, tel1, tubC, tvp38

GO term: chromosome organization
A process that is carried out at the cellular level that results in the assembly, arrangement of constituent parts, or disassembly of chromosomes, structures composed of a very long molecule of DNA and associated proteins that carries hereditary information. This term covers covalent modifications at the molecular level as well as spatial relationships among the major components of a chromosome.
Identifier: GO:0051276
Synonyms: chromosome organisation; DNA condensation
Parent terms: is a organelle organization
Child terms with annotated genes: nucleotide-excision repair, DNA damage recognition (2); sister chromatid segregation (48); transcription-dependent tethering of RNA polymerase II gene DNA at nuclear periphery (6); sister chromatid cohesion (20); chromosome condensation (10); telomere organization (25); maintenance of DNA repeat elements (6); kinetochore organization (16); tRNA gene clustering (1); chromosome organization involved in meiotic cell cycle (10); synaptonemal complex organization (2); DNA conformation change (4)
